CBC622 (ZNF687)
Homo sapiens, Harmonizome dataset NURSA Protein Complexes

Set type: protein complex
Association: protein-protein complex associations by identification of protein in complex recovered using IP-MS
Measurement: protein complex by immuno-precipitation followed by mass spectrometry

Genes (344):
SMARCC2, PRCC, TUBB2A, TUBA3E, RPL13, RREB1, RSL1D1, RPL21, GAPDH, HNRNPC, MRPL15, TUBA1B, CTTN, PBRM1, SPTAN1, CHTOP, RPS13, DDX50, NUMA1, HNRNPL, HNRNPU, FLNB, THOC2, EFTUD2, GAR1,
TAX1BP1, IGFBP3, CAPN1, RBMX, RPS18, TTN, ATF7IP, SHKBP1, CACUL1, NOLC1, DAP3, HSPA1L, CSNK2A1, ZNF326, PCBP1, RPL10A, HSPA5, ARHGEF1, MKI67, HNRNPA3, RCOR1, RPL7A, HNRNPA2B1, CSNK2B, PPP2CA,
KARS1, C1QBP, INTS10, KIF11, H1-10, WRNIP1, PABPC1, DKC1, HDAC2, HNRNPR, HSPA9, ACTL8, GTF3C2, TOP2B, CSNK2A2, ZC3H14, CCDC6, RPLP0, NUCLEOLIN, SNRNP200, CLCF1, MDC1, ACTC1, INTS4, HSPA6,
S100A9, RCOR3, FASN, AHNAK, ZG16B, RPS26, RING1, PCBP2, CLIP2, CLPP, HNRNPH2, GTF3C4, RPS16, ZNF594, RPL3, ALAD, KALRN, H4C16, H1-1, RPS25, DDX18, ZNF592, SMARCA4, NAT10, MTA1,
HNRNPD, CLTCL1, SCAF11, INTS11, WDR5, TOP1MT, SF3A1, H2BC10, NPM1, HSP90AB1, SAFB, TBC1D20, NAA25, LPIN1, YBX1, USP7, TFG, FLNA, NHP2, HNRNPAB, ZNF512B, RPS4X, TP53BP1, MSH6, TUBB6,
H1-3, ARID2, RPS8, AGAP3, EEF1A1, MYL6, PRMT5, PPIB, MARS1, CALM3, RPL4, POF1B, JUP, MATR3, TCOF1, VIM, RPL9, GGPS1, SYT15, TUBB4B, SRSF3, DHX9, ILF3, CD2BP2, RPL31,
INTS13, GTF3C5, RIF1, ZNF185, ZMYND8, TRIM28, INTS8, RBM39, HNRNPUL2, WDR77, RFC4, RPL8, CIZ1, ILF2, HSPA8, NOP56, INTS14, TOP1, SFPQ, NR4A1, DDX17, EPRS1, THOC1, DDX24, RUVBL2,
TOP2A, DNAJA1, MTA2, HSPB1, MRPL38, U2AF1, NOP10, INTS3, NR2C2, TSPYL1, RPS20, ELOB, ALYREF, MRPL12, H2AC8, CCAR2, PRPF6, ACBD5, RPS28, SYNCRIP, NUDT21, DDX42, SET, RPS27A, ACTL6A,
RPS24, PRMT8, MYO1C, GTF3C1, RPL11, RCN1, SMARCA5, TFIP11, SNRPE, PRMT1, HSPD1, PRPF4, ZSWIM5, CAPZB, HNRNPK, U2AF2, DDX21, SNRPD2, MUC5B, PRPF8, THOC6, RBM25, RPS5, TUBB, KIAA1958,
ACTB, TRIM25, INTS6, ACTG2, SNRPD1, LMNA, WDR82, SAFB2, ANP32D, INTS2, RPLP2, SLTM, RPS6, HNRNPM, HDAC1, HSP90AA1, CHD4, RPS3, DDX27, H2BC21, PCNA, PPP2R1A, MGA, PARP1, HNRNPF,
TUBB3, ELAC2, SMARCD1, GATAD2A, MYH9, YBX3, ZNF687, DSP, IQGAP1, KPNB1, INTS12, SNRPD3, DDX23, CPSF6, INTS6L, PTPMT1, MBD3, TUBA1C, RPL19, SF3B3, RPLP1, RPS3A, MRPL4, KDM1A, SPTBN1,
DCD, RPS23, TSPYL2, HSPA1B, LYZ, MRPS22, EBNA1BP2, DDX5, HNRNPA1, RBMXL1, ACTA1, C4B, PCMTD1, TPR, RPS14, GCN1, SLC25A5, CSTA, PUF60, EIF4A2, ERH, RPL6, INTS1, KDM5D, DNMT1,
EEF1A2, G3BP1, DSG1, DYNC1H1, TARDBP, RPS4Y1, RBBP4, RARS1, DDX46, DHX15, MRPS9, LTF, POLR2A, ACTN4, DDB1, RPL7, RPS2, DEAF1, RALY, NOP58, HELLS, SRSF7, RPS19, ARFGAP2, EEF1D,
ATM, DIDO1, CLTC, FIP1L1, HRNR, INTS7, SNRNP40, RPS17, CSTF2, ACTR2, RFC2, PTBP1, KDM5C, ELOC, ACTG1, GTF2I, EIF4A3, INTS5, ACTN3
